# carbohydrate catabolic process

Organism: Escherichia coli K-12
Source: Gene Ontology annotations
Aspect: biological process
Evidence codes: EXP inferred from experiment; IBA biological aspect of ancestor; IDA direct assay; IEA electronic annotation; IEP expression pattern

The chemical reactions and pathways resulting in the breakdown of carbohydrates, any of a group of organic compounds based of the general formula Cx(H2O)y.

Genes annotated directly (4):
- araB (ribulokinase): acts upstream of or within, IDA PMID:5336963
- bglA (6-phospho-beta-glucosidase A): acts upstream of or within, EXP PMID:11420377 | involved in, IBA
- deoC (deoxyribose-phosphate aldolase): acts upstream of or within, IDA PMID:6749498
- sgbH (3-keto-L-gulonate-6-phosphate decarboxylase SgbH): acts upstream of or within, IEP PMID:10913096 | involved in, IEA

Genes annotated directly: involved in, IEA (6):
ulaD, aldA, treC, rspA, fruK, pfkB

Genes annotated directly: involved in, IBA (4):
rhmD bglB ascB yegX

Further genes annotated to more specific terms (117):
gpmA, ydjH, hyfD, dgoT, fucA, treF, gatY, gldA, hyfG, glpA, sgbE, hycB, rbsD, idnK, uxaC, ygjK, pfkA, garD, glpK, rbsK, malS, araD, fucO, hycF, idnO,
lgoD, yphB, manA, xylB, treA, gpmM, ygbL, galT, kduD, ebgA, garK, alsK, uxaB, ulaE, hycE, tpiA, ttdA, hybA, fbaA, srlD, bglX, eno, idnT, fucK, rhaA,
edd, ulaG, dhaK, kduI, dcuD, glgX, malP, araC, lacZ, malQ, gcd, galM, galU, pykF, ytjC, gapA, hycD, glpB, glpC, melA, rpe, agp, yihR, rhaB, idnD,
glk, garL, dgoD, fucI, hyfF, galK, alsE, xylA, gudD, kdgK, garR, mngB, hycC, pykA, pgi, dhaM, hyfC, glgP, dgoK, uxaA, hyfB, dhaL, malZ, rpiB, rhaM,
mdh, rhaD, hycG, ttdB, hyfE, fdhF, chbG, mtlD, gudX, araA, lldD, ulaF, pgk, gatD, glpD, dgoA, galE

Identifier: GO:0016052
Synonyms: carbohydrate breakdown; carbohydrate catabolism; carbohydrate degradation; catabolic carbohydrate metabolic process; catabolic carbohydrate metabolism
Parent terms: is a carbohydrate metabolic process; is a catabolic process
Child terms with annotated genes: polysaccharide catabolic process (9); glycolytic process (15); oligosaccharide catabolic process (11); alditol catabolic process (15); D-galactonate catabolic process (4); L-galactonate catabolic process (1); D-glucarate catabolic process (5); L-idonate catabolic process (4); monosaccharide catabolic process (64); D-galactarate catabolic process (4); Entner-Doudoroff pathway (1); tartrate catabolic process (2)
